abdominal dorsal muscle cell
Drosophila melanogaster, Alliance of Genome Resources curated wild-type expression

Any muscle cell (FBbt:00005074) that is part of some abdominal dorsal muscle (FBbt:00058979).

Identifier: FBbt:00003462
Parent terms: is a adult somatic muscle cell of abdomen; part of abdominal dorsal muscle

Genes expressed here (2):
- Act79B (Actin 79B): (adult stage, in situ reporter) PMID:9272440
- Wnt4 (Wnt oncogene analog 4): (embryonic stage 13, RNA in situ) PMID:26994311
